WRKY60 (AT2G25000)
Arabidopsis thaliana, AGRIS AtRegNet

Unconfirmed direct targets, activated, PMID 12000796 (1):
FRK1

Unconfirmed direct targets, repressed, PMID 12000796 (2):
WRKY42 WRKY60
